Organism: Mus musculus
Source: miEAA, miRBase Seed family mature

microRNAs (1):
- mmu-miR-8112

microRNA set: CUCCGCC
